VCB complex
Mus musculus, Gene Ontology annotations

A protein complex that possesses ubiquitin ligase activity; the complex is usually pentameric; for example, in mammals the subunits are pVHL, elongin B, elongin C, cullin-2 (Cul2), and Rbx1.

Identifier: GO:0030891
Synonyms: pVHL-elongin C-elongin B complex; VHL complex; von Hippel-Lindau tumor suppressor complex
Parent terms: is a cytoplasmic ubiquitin ligase complex
Aspect: cellular component
Evidence codes: IBA biological aspect of ancestor; IDA direct assay; IEA electronic annotation; ISO sequence orthology

Genes annotated directly (7):
- Eloc (elongin C): part of, ISO
- Rbx1 (ring-box 1): part of, ISO
- Elobl (elongin B-like): part of, IEA; IBA
- Cul2 (cullin 2): part of, ISO; IEA
- Neurl2 (neuralized E3 ubiquitin protein ligase 2): part of, IDA PMID:14960280
- Elob (elongin B): part of, IEA; IBA; ISO
- Vhl (von Hippel-Lindau tumor suppressor): part of, IBA; ISO; IEA
